# G alpha (z) signalling events

Organism: Homo sapiens
Source: Harmonizome dataset Reactome Pathways 2014
Set type: pathway

Genes (46):
ADCY2, GNAT3, GNG3, GNG7, GNB2, ADRA2B, GNAS, GNG11, GNG4, GNB3, ADCY1, GNGT1, ADCY5, ADCY8, PRKCA, GNB5, ADRA2C, RGS19, ADCY4, GNG12, ADRA2A, GNG8, GNAZ, GNGT2, PRKCG,
PRKCQ, GNG10, PRKCB, ADCY9, GNG5, ADCY7, GNB1, RGS20, PRKCH, GNG13, PRKCE, ADCY3, ADCY6, GNAI3, GNAI1, GNAI2, GNB4, RGS17, RGS4, PRKCD, GNG2

Link: http://www.reactome.org/PathwayBrowser/#/R-HSA-418597
